Organism: Homo sapiens
Source: DGIdb

Targets (8):
- CSF2 (colony stimulating factor 2): NCI
- FOLH1 (folate hydrolase 1): NCI
- MAPK8 (mitogen-activated protein kinase 8): NCI
- CD22 (CD22 molecule): NCI
- GFAP (glial fibrillary acidic protein): NCI
- GAL (galanin and GMAP prepropeptide): NCI
- BCHE (butyrylcholinesterase): NCI
- NPY (neuropeptide Y): NCI

Compound: IMMUNOTOXIN
